Organism: Saccharomyces cerevisiae S288C
Source: Saccharomyces Genome Database phenotype annotations

Genes whose perturbation gives this phenotype (121):
- AAD14 (putative aryl-alcohol dehydrogenase): null, heterozygous diploid, systematic mutation set PMID:24360837
- AEP3 (Aep3p): null, heterozygous diploid, systematic mutation set PMID:24360837
- ANP1 (Anp1p): null, heterozygous diploid, systematic mutation set PMID:24360837
- ARL1 (Arf family GTPase ARL1): null, homozygous diploid, systematic mutation set PMID:24360837
- ARL3 (Arf family GTPase ARL3): null, homozygous diploid, systematic mutation set PMID:24360837
- ATG21 (Atg21p): null, heterozygous diploid, systematic mutation set PMID:24360837
- ATG29 (Atg29p): null, heterozygous diploid, systematic mutation set PMID:24360837
- AYR1 (acylglycerone-phosphate reductase): null, heterozygous diploid, systematic mutation set PMID:24360837
- BEM4 (Bem4p): null, heterozygous diploid, systematic mutation set PMID:24360837
- BRE5 (Bre5p): null, heterozygous diploid, systematic mutation set PMID:24360837
- CBC2 (nuclear cap-binding protein subunit CBC2): null, heterozygous diploid, systematic mutation set PMID:24360837
- CCZ1 (Ccz1p): null, homozygous diploid, systematic mutation set PMID:24360837
- COG3 (Golgi transport complex subunit COG3): null, heterozygous diploid, systematic mutation set PMID:24360837
- COX10 (protoheme IX farnesyltransferase): null, heterozygous diploid, systematic mutation set PMID:24360837
- CQD1 (Cqd1p): null, heterozygous diploid, systematic mutation set PMID:24360837
- DAP1 (Dap1p): null, heterozygous diploid, systematic mutation set PMID:24360837
- DBP1 (putative DEAD-box ATP-dependent RNA helicase DBP1): null, heterozygous diploid, systematic mutation set PMID:24360837
- ENV11 (Env11p): null, heterozygous diploid, systematic mutation set PMID:24360837
- ERD1 (Erd1p): null, homozygous diploid, systematic mutation set PMID:24360837
- ERG26 (sterol-4-alpha-carboxylate 3-dehydrogenase (decarboxylating)): null, heterozygous diploid, systematic mutation set PMID:24360837
- FCP1 (protein serine/threonine phosphatase): null, heterozygous diploid, systematic mutation set PMID:24360837
- FMP30 (N-acetylphosphatidylethanolamine-hydrolyzing phospholipase D): null, heterozygous diploid, systematic mutation set PMID:24360837
- FRK1 (protein kinase FRK1): null, heterozygous diploid, systematic mutation set PMID:24360837
- FUN12 (translation initiation factor eIF5B): null, heterozygous diploid, systematic mutation set PMID:24360837
- GCD10 (tRNA 1-methyladenosine methyltransferase subunit GCD10): null, heterozygous diploid, systematic mutation set PMID:24360837
- HFI1 (Hfi1p): null, heterozygous diploid, systematic mutation set PMID:24360837
- HHO1 (histone H1): null, heterozygous diploid, systematic mutation set PMID:24360837
- HRB1 (mRNA-binding protein): null, heterozygous diploid, systematic mutation set PMID:24360837
- INA17 (Ina17p): null, heterozygous diploid, systematic mutation set PMID:24360837
- IPT1 (inositolphosphotransferase): null, heterozygous diploid, systematic mutation set PMID:24360837
- KAP95 (karyopherin beta): null, heterozygous diploid, systematic mutation set PMID:24360837
- KIN3 (serine/threonine protein kinase KIN3): null, heterozygous diploid, systematic mutation set PMID:24360837
- LAF1 (Laf1p): null, heterozygous diploid, systematic mutation set PMID:24360837
- LEM3 (Lem3p): null, heterozygous diploid, systematic mutation set PMID:24360837
- LSM1 (Lsm1p): null, heterozygous diploid, systematic mutation set PMID:24360837
- LSM3 (U4/U6-U5 snRNP complex subunit LSM3): null, heterozygous diploid, systematic mutation set PMID:24360837
- LSM4 (U6 snRNA complex subunit LSM4): null, heterozygous diploid, systematic mutation set PMID:24360837
- MCM2 (MCM DNA helicase complex subunit MCM2): null, heterozygous diploid, systematic mutation set PMID:24360837
- MEI5 (Mei5p): null, heterozygous diploid, systematic mutation set PMID:24360837
- MIG2 (Mig2p): null, heterozygous diploid, systematic mutation set PMID:24360837
- MNN9 (mannosyltransferase complex subunit MNN9): null, heterozygous diploid, systematic mutation set PMID:24360837
- MON1 (guanine nucleotide exchange factor MON1): null, homozygous diploid, systematic mutation set PMID:24360837
- MOT2 (CCR4-NOT core ubiquitin-protein ligase subunit MOT2): null, heterozygous diploid, systematic mutation set PMID:24360837
- MRP51 (mitochondrial 37S ribosomal protein bS1m MRP51): null, heterozygous diploid, systematic mutation set PMID:24360837
- MSY1 (tyrosine--tRNA ligase MSY1): null, heterozygous diploid, systematic mutation set PMID:24360837
- NAM8 (Nam8p): null, heterozygous diploid, systematic mutation set PMID:24360837
- OSH3 (oxysterol-binding protein related protein OSH3): null, heterozygous diploid, systematic mutation set PMID:24360837
- PAC2 (Pac2p): null, heterozygous diploid, systematic mutation set PMID:24360837
- PAT1 (deadenylation-dependent mRNA-decapping factor PAT1): null, heterozygous diploid, systematic mutation set PMID:24360837
- PAU23 (seripauperin PAU23): null, heterozygous diploid, systematic mutation set PMID:24360837
- PDR1 (drug-responsive transcription factor PDR1): null, heterozygous diploid, systematic mutation set PMID:24360837
- PEP12 (SNAP receptor PEP12): null, homozygous diploid, systematic mutation set PMID:24360837
- PEP7 (phosphatidylinositol-3-phosphate binding protein): null, homozygous diploid, systematic mutation set PMID:24360837
- PMR1 (Ca(2+)/Mn(2+)-transporting P-type ATPase PMR1): null, homozygous diploid, systematic mutation set PMID:24360837
- PNG1 (peptide-N4-(N-acetyl-beta-glucosaminyl)asparagine amidase): null, heterozygous diploid, systematic mutation set PMID:24360837
- POC4 (Poc4p): null, heterozygous diploid, systematic mutation set PMID:24360837
- PPQ1 (protein-serine/threonine phosphatase): null, heterozygous diploid, systematic mutation set PMID:24360837
- PRO1 (glutamate 5-kinase): null, heterozygous diploid, systematic mutation set PMID:24360837
- PSP1 (Psp1p): null, heterozygous diploid, systematic mutation set PMID:24360837
- PSY4 (Psy4p): null, heterozygous diploid, systematic mutation set PMID:24360837
- RAD6 (E2 ubiquitin-conjugating protein RAD6): null, heterozygous diploid, systematic mutation set PMID:24360837
- RET2 (coatomer subunit delta): null, heterozygous diploid, systematic mutation set PMID:24360837
- RPL15A (60S ribosomal protein eL15 RPL15A): null, heterozygous diploid, systematic mutation set PMID:24360837
- RPL21A (60S ribosomal protein eL21 RPL21A): null, homozygous diploid, systematic mutation set PMID:24360837
- RPL7A (60S ribosomal protein uL30 RPL7A): null, heterozygous diploid, systematic mutation set PMID:24360837; null, homozygous diploid, systematic mutation set PMID:24360837
- RPN13 (proteasome regulatory particle lid subunit RPN13): null, heterozygous diploid, systematic mutation set PMID:24360837
- RPN4 (stress-regulated transcription factor RPN4): null, heterozygous diploid, systematic mutation set PMID:24360837
- RPS21B (40S ribosomal protein eS21 RPS21B): null, homozygous diploid, systematic mutation set PMID:24360837
- RRD2 (peptidylprolyl isomerase RRD2): null, heterozygous diploid, systematic mutation set PMID:24360837
- RSN1 (Rsn1p): null, heterozygous diploid, systematic mutation set PMID:24360837
- RTG1 (Rtg1p): null, heterozygous diploid, systematic mutation set PMID:24360837
- SAM4 (S-adenosylmethionine-homocysteine S-methyltransferase SAM4): null, heterozygous diploid, systematic mutation set PMID:24360837
- SEC62 (Sec63 complex subunit SEC62): null, heterozygous diploid, systematic mutation set PMID:24360837
- SET6 (Set6p): null, heterozygous diploid, systematic mutation set PMID:24360837
- SNF12 (Snf12p): null, heterozygous diploid, systematic mutation set PMID:24360837
- SNF2 (SWI/SNF catalytic subunit SNF2): null, heterozygous diploid, systematic mutation set PMID:24360837
- SNF5 (Snf5p): null, heterozygous diploid, systematic mutation set PMID:24360837
- SPP1 (Spp1p): null, heterozygous diploid, systematic mutation set PMID:24360837
- SPP41 (Spp41p): null, heterozygous diploid, systematic mutation set PMID:24360837
- SPT20 (Spt20p): null, heterozygous diploid, systematic mutation set PMID:24360837
- SPT7 (SAGA histone acetyltransferase complex subunit SPT7): null, heterozygous diploid, systematic mutation set PMID:24360837
- SRP1 (karyopherin alpha): null, heterozygous diploid, systematic mutation set PMID:24360837
- SSE1 (adenyl-nucleotide exchange factor SSE1): null, heterozygous diploid, systematic mutation set PMID:24360837
- SSS1 (translocon subunit SSS1): null, heterozygous diploid, systematic mutation set PMID:24360837
- SUR1 (mannosylinositol phosphorylceramide synthase catalytic subunit SUR1): null, heterozygous diploid, systematic mutation set PMID:24360837; null, homozygous diploid, systematic mutation set PMID:24360837
- SWA2 (auxilin-like protein SWA2): null, homozygous diploid, systematic mutation set PMID:24360837
- SWI3 (Swi3p): null, heterozygous diploid, systematic mutation set PMID:24360837
- SYS1 (Sys1p): null, homozygous diploid, systematic mutation set PMID:24360837
- TAF1 (histone acetyltransferase): null, heterozygous diploid, systematic mutation set PMID:24360837
- TAF12 (Taf12p): null, heterozygous diploid, systematic mutation set PMID:24360837
- TBF1 (Tbf1p): null, heterozygous diploid, systematic mutation set PMID:24360837
- THS1 (threonine--tRNA ligase THS1): null, heterozygous diploid, systematic mutation set PMID:24360837
- TLG2 (t-SNARE syntaxin TLG2): null, homozygous diploid, systematic mutation set PMID:24360837
- TRS85 (Trs85p): null, heterozygous diploid, systematic mutation set PMID:24360837
- UBP13 (ubiquitin-specific protease UBP13): null, heterozygous diploid, systematic mutation set PMID:24360837
- VAM3 (SNAP receptor VAM3): null, homozygous diploid, systematic mutation set PMID:24360837
- VAM6 (Vam6p): null, homozygous diploid, systematic mutation set PMID:24360837
- VAM7 (Vam7p): null, homozygous diploid, systematic mutation set PMID:24360837
- VID22 (Vid22p): null, heterozygous diploid, systematic mutation set PMID:24360837
- VMA21 (Vma21p): null, homozygous diploid, systematic mutation set PMID:24360837
- VPS3 (CORVET complex subunit VPS3): null, homozygous diploid, systematic mutation set PMID:24360837
- VPS30 (beclin 1): null, heterozygous diploid, systematic mutation set PMID:24360837
- VPS38 (Vps38p): null, homozygous diploid, systematic mutation set PMID:24360837
- VPS41 (Vps41p): null, homozygous diploid, systematic mutation set PMID:24360837
- VPS45 (Vps45p): null, homozygous diploid, systematic mutation set PMID:24360837
- VPS501 (sorting nexin family protein): null, heterozygous diploid, systematic mutation set PMID:24360837
- VPS74 (Vps74p): null, heterozygous diploid, systematic mutation set PMID:24360837; null, homozygous diploid, systematic mutation set PMID:24360837
- XDJ1 (Xdj1p): null, heterozygous diploid, systematic mutation set PMID:24360837
- YBL065W: null, heterozygous diploid, systematic mutation set PMID:24360837
- YBR190W: null, heterozygous diploid, systematic mutation set PMID:24360837
- YDR467C: null, heterozygous diploid, systematic mutation set PMID:24360837
- YGR035C (uncharacterized protein): null, heterozygous diploid, systematic mutation set PMID:24360837
- YJL175W: null, heterozygous diploid, systematic mutation set PMID:24360837
- YLR374C: null, heterozygous diploid, systematic mutation set PMID:24360837
- YMR103C (uncharacterized protein): null, heterozygous diploid, systematic mutation set PMID:24360837
- YNL190W (uncharacterized protein): null, heterozygous diploid, systematic mutation set PMID:24360837
- YOR1 (ATP-binding cassette transporter YOR1): null, heterozygous diploid, systematic mutation set PMID:24360837
- YPL113C (glyoxylate reductase): null, heterozygous diploid, systematic mutation set PMID:24360837
- YPL136W: null, heterozygous diploid, systematic mutation set PMID:24360837
- YPL185W: null, heterozygous diploid, systematic mutation set PMID:24360837
- YPT7 (Rab family GTPase YPT7): null, homozygous diploid, systematic mutation set PMID:24360837

Phenotype: resistance to chemicals: decreased (ascomycin)
Parent terms: is a resistance to chemicals: decreased
